# Human cyclovirus VS5700009 replication association protein

Organism: Homo sapiens
Source: Enrichr library Virus-Host PPI P-HIPSTer 2020
Set type: human proteins that interact, or are predicted to interact, with a virus or viral protein
Resource: http://phipster.org/

Genes (39):
- FN1 (fibronectin 1)
- YWHAH (tyrosine 3-monooxygenase/tryptophan 5-monooxygenase activation protein eta)
- PKM (pyruvate kinase M1/2)
- CSNK2A1 (casein kinase 2 alpha 1)
- ELAVL1 (ELAV like RNA binding protein 1)
- CFTR (CF transmembrane conductance regulator)
- PSMC4 (proteasome 26S subunit, ATPase 4)
- YWHAG (tyrosine 3-monooxygenase/tryptophan 5-monooxygenase activation protein gamma)
- PSMC3 (proteasome 26S subunit, ATPase 3)
- CDK2 (cyclin dependent kinase 2)
- YWHAE (tyrosine 3-monooxygenase/tryptophan 5-monooxygenase activation protein epsilon)
- UBD (ubiquitin like modifier D)
- VCP (valosin containing protein)
- ATM (ATM serine/threonine kinase)
- SIRT1 (sirtuin 1)
- RUVBL1 (RuvB like AAA ATPase 1)
- SRC (SRC proto-oncogene, non-receptor tyrosine kinase)
- GRB2 (growth factor receptor bound protein 2)
- YWHAQ (tyrosine 3-monooxygenase/tryptophan 5-monooxygenase activation protein theta)
- SFN (stratifin)
- ATAD3A (ATPase family AAA domain containing 3A)
- APP (amyloid beta precursor protein)
- TTN (titin)
- YWHAB (tyrosine 3-monooxygenase/tryptophan 5-monooxygenase activation protein beta)
- PSMC1 (proteasome 26S subunit, ATPase 1)
- EGFR (epidermal growth factor receptor)
- DYNLL1 (dynein light chain LC8-type 1)
- TK1 (thymidine kinase 1)
- STAT3 (signal transducer and activator of transcription 3)
- PSMC2 (proteasome 26S subunit, ATPase 2)
- TAP2 (transporter 2, ATP binding cassette subfamily B member)
- PFAS (phosphoribosylformylglycinamidine synthase)
- HNRNPA0 (heterogeneous nuclear ribonucleoprotein A0)
- AHCY (adenosylhomocysteinase)
- STAT1 (signal transducer and activator of transcription 1)
- SREK1 (splicing regulatory glutamic acid and lysine rich protein 1)
- TUBA1A (tubulin alpha 1a)
- SUMO2 (small ubiquitin like modifier 2)
- YWHAZ (tyrosine 3-monooxygenase/tryptophan 5-monooxygenase activation protein zeta)
